Organism: Homo sapiens
Source: Enrichr library Rummagene transcription factors
Set type: gene sets mined from supplementary tables of open-access papers
Resource: https://rummagene.com/

Genes (187):
AANAT, ADRB2, AKR1A1, ANK3, ANO2, AP1S2, APOO, ARF4, ARL6IP4, ATP11C, ATP6AP2, B2M, BAG6, BEX1, BEX2, BEX3, BEX4, BLVRB, BNIP3, BTBD8, CABP4, CADM2, CD47, CD63, CDH2,
CDK16, CEBPD, CEBPZOS, CEP290, CHCHD2, CHCHD2P9, CLIC1, CLSPN, CNGA1, COMT, CPLX4, CSNK2B, CST3, CTCF, CTSD, CWF19L2, DAPL1, DDAH2, DDX3X, DDX3Y, DHRS7, DMD, DPP7, EIF1AX, EIF1AY,
EIF2S3, EIF2S3B, EIF3G, EPB41L2, FAM50B, FRYL, FTH1, FTL, GABRR3, GAMT, GLUL, GNAS, GNG5, GNG5B, GNGT1, GPM6B, GUCA1B, GUK1, H2AC20, H2AJ, HMGN1, HSP90AA1, HSP90AA4P, HSPA1A, HSPA1B,
ITM2C, JUN, KIF2A, LBH, LCORL, LDHA, LRRC34, MLLT11, MORF4L2, MPP4, MRPS18B, MSMO1, MT-ATP6, MT-ND4, MT-ND5, MVP, MYL4, NACA, NASP, NCOA7, NEDD4L, NEU1, NLRP1, NRN1, NSMCE1,
NXNL1, PCLO, PDE6B, PDE6H, PGAM1, PGAM4, PIR, PKN2, PLCB1, PLPP2, POLR2L, PPA1, PPEF2, PRDX1, PRDX2, PRDX4, PRDX5, PRL, PRUNE2, PSMB1, PSME1, PTMA, PTMS, PTP4A3, R3HCC1,
RACK1, RALGPS2, RBBP7, RCVRN, RGS3, RHO, RIMS2, RPGRIP1, RPL13, RPL3, RPL8, RPS26, RPS26P11, RPS4X, SAT1, SERPINF1, SETD3, SGIP1, SIRAL2, SLC30A8, SMS, SOD1, SPINK4, SSX2IP, STC1,
STK39, SYAP1, TAGLN2, TCEAL3, TCEAL5, TCEAL7, TCEAL8, TCEAL9, TIMM17B, TKT, TLE4, TMEM54, TMSB10, TMSB4X, TOMM7, TOP1, TP53INP2, TPD52, TPI1, TPM1, TRIB3, TSTD1, TUBB, TUT4, TXLNG,
UBAP1L, UBB, UCHL1, UNC13C, USP11, USP9Y, UTY, VDAC3, VPS36, WAPL, WBP2, WEE1

Gene set: PMC9669639-mmc3.xlsx-NRLonly-degs-207-Single Cell RNA-seq Differentially Expressed Genes Between Control Versus USH1B NRL Cells NRL
Study: PMC9669639
